TFCP2 (transcription factor CP2)
Homo sapiens, DoRothEA, low-confidence levels D and E

Confidence scale: A (highest, curated) to E (lowest, predicted from motifs or co-expression)

Confidence D, positive mode of regulation (12):
A2M, CDKN2A, FGA, FN1, GSK3B, NFE2, PAX6, SPP1, SRY, TF, TYMS, WT1
